interleukin-1 receptor antagonist activity
Macaca mulatta, Gene Ontology annotations

Blocks the binding of interleukin-1 to the interleukin-1 receptor complex.

Identifier: GO:0005152
Synonyms: IL-1ra
Parent terms: is a cytokine receptor binding; is a interleukin-1 binding; is a receptor antagonist activity
Child terms with annotated genes: interleukin-1 type I receptor antagonist activity (1); interleukin-1 type II receptor antagonist activity (1)
Aspect: molecular function
Evidence codes: IBA biological aspect of ancestor; IEA electronic annotation

Genes annotated directly (1):
- IL1RN (interleukin 1 receptor antagonist): enables, IBA; IEA
